Parkinson-dementia complex of Guam
Homo sapiens, Orphanet rare diseases and associated genes

A rare neurodegenerative disease characterized by extrapyramidal symptoms (rigidity, tremor, bradykinesia) and dementia, typically beginning in the fifth or sixth decade of life and progressing to a vegetative state with pelvicrural flexion contractures within few years. Oculomotor signs, olfactory dysfunction, and autonomic disturbances may also be observed. Neuropathological hallmarks are frontotemporally accentuated cerebral atrophy, as well as neurofibrillary tangles and neuronal loss in a characteristic distribution in cortical and subcortical regions. The disease is endemic to the Pacific island of Guam.

Identifier: ORPHA:90020
Parent terms: is a Neurodegenerative disease with dementia

Associated genes (2):
- PARK7 (Parkinsonism associated deglycase): major susceptibility factor, (not yet assessed)
- TRPM7 (transient receptor potential cation channel subfamily M member 7): major susceptibility factor, (not yet assessed)
